Organism: Homo sapiens
Source: DisGeNET, all sources
Class: Neoplastic Process

Score below 0.1, mostly text-mined (16):
- IL2 (interleukin 2)
- VEGFA (vascular endothelial growth factor A)
- AKT1 (AKT serine/threonine kinase 1)
- ARR3 (arrestin 3)
- CASR (calcium sensing receptor)
- CXADR (CXADR cell adhesion molecule)
- FRZB (frizzled related protein)
- GJB1 (gap junction protein beta 1)
- HRAS (HRas proto-oncogene, GTPase)
- PDCD1 (programmed cell death 1)
- PRKAR1A (protein kinase cAMP-dependent type I regulatory subunit alpha)
- SPG7 (SPG7 matrix AAA peptidase subunit, paraplegin)
- CXCR4 (C-X-C motif chemokine receptor 4)
- NR1I3 (nuclear receptor subfamily 1 group I member 3)
- TRIM13 (tripartite motif containing 13)
- CXADRP1 (CXADR pseudogene 1)

Disease: Renal cancer metastatic
UMLS: C0919976
